Organism: Danio rerio
Source: Gene Ontology annotations
Aspect: biological process
Evidence codes: IBA biological aspect of ancestor

Genes annotated directly (1):
- idi1 (isopentenyl-diphosphate delta isomerase 1): involved in, IBA

Further genes annotated to more specific terms (1):
mvda

GO term: isopentenyl diphosphate biosynthetic process
The chemical reactions and pathways resulting in the formation of isopentenyl diphosphate, an isomer of dimethylallyl diphosphate and the key precursor of all isoprenoids.
Identifier: GO:0009240
Synonyms: IPP biosynthesis; IPP biosynthetic process; isopentenyl diphosphate anabolism; isopentenyl diphosphate biosynthesis; isopentenyl diphosphate formation; isopentenyl diphosphate synthesis
Parent terms: is a phospholipid biosynthetic process; is a isopentenyl diphosphate metabolic process; part of isoprenoid biosynthetic process
Child terms with annotated genes: isopentenyl diphosphate biosynthetic process, mevalonate pathway (1)
